Pathway: Thiamine Metabolism
Species: Mus musculus
Database: SMPDB, Enrichment Map gene sets
Identifier: SMP0000076
Note: members projected from human orthologs

Genes (4):
Ntpcr, Slc19a2, Thtpa, Tpk1
